nuclear RNA surveillance
Drosophila melanogaster, Gene Ontology annotations

A process that identifies and degrades defective or aberrant RNAs within the nucleus.

Identifier: GO:0071027
Synonyms: nuclear aberrant RNA catabolic process; nuclear RNA quality control
Parent terms: is a RNA surveillance
Child terms with annotated genes: nuclear mRNA surveillance (11); nuclear polyadenylation-dependent rRNA catabolic process (6); nuclear polyadenylation-dependent snoRNA catabolic process (2); nuclear polyadenylation-dependent snRNA catabolic process (2); TRAMP-dependent tRNA surveillance pathway (6); nuclear polyadenylation-dependent CUT catabolic process (2); antisense RNA transcript catabolic process (1); nuclear polyadenylation-dependent ncRNA catabolic process (1); RNA polymerase II transcription initiation surveillance (16)
Aspect: biological process
Evidence codes: IDA direct assay; IEA electronic annotation; IMP mutant phenotype; ISS sequence or structural similarity

Genes annotated directly (8):
- CG1677 (uncharacterized protein): involved in, IMP PMID:40991927
- CG6700 (uncharacterized protein): involved in, ISS
- Rrp6 (Rrp6): involved in, IMP PMID:19687295; IMP PMID:40991927
- su(sable) (suppressor of sable): involved in, IMP PMID:19687295; IDA PMID:26577379
- Dis3 (Dis3): involved in, IMP PMID:19687295; IMP PMID:40991927
- IntS11 (Integrator 11): involved in, IMP PMID:40991927
- Ars2 (Arsenic resistance protein 2): involved in, IMP PMID:40991927
- Wdr82 (WD repeat domain 82): involved in, IDA PMID:26577379; IEA

Further genes annotated to more specific terms (28):
asun defl IntS1 IntS10 IntS12 IntS14 IntS2 IntS3 IntS4 IntS6 IntS8 IntS9 mago Mtr3 mts omd Pof Pp2A-29B Rrp4 Rrp40 Rrp42 Rrp45 Rrp46 rump Ski6
Swt1 Trf4-2 Zcchc7
